Organism: Homo sapiens
Source: miEAA, NPInter precursor

microRNAs (1):
hsa-mir-320a

microRNA set: NONHSAG044685
